Gene set: mechanism of gene regulation by peroxisome proliferators via ppara
Species: Homo sapiens
Database: Harmonizome dataset Biocarta Pathways
Link: http://cgap.nci.nih.gov/Pathways/BioCarta/h_pparaPathway
Set type: pathway
Association: protein-pathway associations from curated pathways
Measurement: association by literature curation

Genes (52):
NRIP1, FABP1, PRKACB, STAT5A, NR2F1, MRPL11, ACOX1, PPARA, FRA8B, NCOA1, MAPK3, MAPK1, HSD17B4, HSP90AA1, DUSP1, FAT1, NCOR1, HSPA1A, CPT1A, PPARGC1A, MYC, PRKAR1A, APOA1, RB1, SRA1,
PRKCA, RELA, STAT5B, RXRA, PRKAR1B, ME1, PRKACG, LPL, MT-CO2, NFKBIA, APOA2, NOS2, EP300, SP1, DUT, PRKCB, PRKAR2A, TNF, JUN, NCOR2, CITED2, CREBBP, EHHADH, PRKAR2B, NR1H3,
NR0B2, MED1
